Organism: Bos taurus
Source: Gene Ontology annotations
Aspect: biological process
Evidence codes: IBA biological aspect of ancestor; IEA electronic annotation

Genes annotated directly (2):
- APOC3 (apolipoprotein C3): involved in, IBA
- LRPAP1 (LDL receptor related protein associated protein 1): involved in, IBA; IEA

GO term: negative regulation of very-low-density lipoprotein particle clearance
Any process that decreases the rate, frequency or extent of very-low-density lipoprotein particle clearance. Very-low-density lipoprotein particle clearance is the process in which a very-low-density lipoprotein particle is removed from the blood via receptor-mediated endocytosis and its constituent parts degraded.
Identifier: GO:0010916
Synonyms: negative regulation of VLDL clearance; negative regulation of VLDL particle clearance
Parent terms: is a regulation of very-low-density lipoprotein particle clearance; is a negative regulation of lipoprotein particle clearance
Regulates: negatively regulates very-low-density lipoprotein particle clearance
